detection of temperature stimulus involved in thermoception (GO:0050960)
Mus musculus, miEAA, GO Annotations indirect mature

microRNAs (2):
- mmu-miR-139-5p
- mmu-miR-10a-5p
